GO term: regulation of transport
Species: Danio rerio
Database: Gene Ontology annotations
Description: Any process that modulates the frequency, rate or extent of the directed movement of substances (such as macromolecules, small molecules, ions) into, out of or within a cell, or between cells, by means of some agent such as a transporter or pore.
Identifier: GO:0051049
Parent terms: is a regulation of localization
Regulates: regulates transport
Child terms with annotated genes: regulation of endocytosis (39); regulation of nucleobase-containing compound transport (3); regulation of lipid transport (14); regulation of intracellular transport (26); regulation of organic acid transport (5); regulation of transmembrane transport (49); regulation of monoatomic ion transport (51); regulation of secretion (73); positive regulation of transport (73); negative regulation of transport (31); regulation of protein transport (33); regulation of neurotransmitter transport (17); regulation of amine transport (7); regulation of vesicle-mediated transport (75); regulation of peptide transport (16); regulation of mitochondrial outer membrane permeabilization involved in apoptotic signaling pathway (1); regulation of synaptic vesicle transport (1); regulation of melanosome transport (1); regulation of synaptic vesicle recycling (1)
Aspect: biological process
Evidence codes: IEA electronic annotation

Genes annotated directly: involved in, IEA (11):
abl1 crhr1 drd4-rs eipr1 gapvd1 gsg1l gsg1l2b kcnq1.1 kcnq1.2 nedd4a vps35

Further genes annotated to more specific terms (224):
aacs, aak1b, abca12, abca1a, abca5, abcc9, acsl5, adra2a, adra2c, akap6, aldh7a1, alkbh5, ankrd13a, ankrd13b, ankrd13d, aplnra, aplnrb, apoc1, appl1, azin1a, azin1b, baiap3, bcl2l10, bet1l, bicd1a,
bmp2k, borcs5, c1qtnf12, c2cd5, cacna1fa, cacng1b, cacng6b, casq1a, casq1b, cbarpb, ccdc32, cckar, cckbrb, cep131, chga, cltrn, cnsta, cplane2, cplx1, cpsf6, creb3l2, crebl2, csf1ra, dab2, dennd10,
desma, dnajc13, dnajc5ab, dpp6a, dpp6b, drd2l, drd3, dtnbp1a, dzank1, edem1, edem2, efhb, flot1a, fshb, fxyd11, fxyd2, fxyd3, fxyd5, fxyd6l, fxyd7, gcga, gcgb, gck, gdnfa, gpc3,
gramd2aa, gripap1, hip1, hip1ra, hip1rb, hspa8, htr1aa, ier3ip1, il1rapl1a, il1rapl1b, inpp5f, iqsec3a, iqsec3b, irs2b, kcnab2b, kcng3, kcnip1b, kcnip2, kcnip3a, kcnip4b, kcnj10a, kcnj10b, kcnj1a.1, kcnj1a.2, kcnj1a.3,
kcnj1a.4, kcnj1a.6, lhb, lrp2a, lyplal1, lyset, mcoln1a, mctp1a, mctp2a, mcu, mib1, mpv17l, msna, msnb, mtnr1ba, mtnr1bb, ncbp2, nedd4l, nkain1, nkain2, nkd1, nmba, nos1, notch1a, npc1,
nr1h3, nudt9, oaz1a, oaz1b, ocrl, orai1b, otofb, pacsin1a, pacsin1b, pacsin2, park7, pid1, plcb3, pld1a, pld1b, pld2, pllp, pln1, pofut3, pofut4, ptger3, ptprn2, ptprna, ptprnb, rab11fip3,
rab25a, rab33bb, rab3b, rab3da, rab3db, rab4a, rab4b, rap1ab, rap1b, rapgef4a, rfx3, rfx6, rhbdf1a, rhbdf1b, rimbp2b, rims3, rnf216, rubcn, rufy1, saraf, scamp5a, scn4aa, scn4ab, selenon, septin5b,
si:ch211-132f19.7, si:ch211-204c21.1, si:ch211-266g18.10, si:ch211-51c14.1, si:dkey-206f10.1, si:dkey-211g8.9, si:dkey-43k4.5, slc17a8, slc1a2b, slc38a2, smap1, snx12, spx, stac3, stxbp1a, surf4, sv2bb, syt10, syt11a, syt11b, syt13, syt17, syt1a, syt2a, syt2b,
syt3, syt5b, syt6a, syt7a, syt7b, syt9a, tmem181, tmem38a, tmem53, tmem97, ube3d, unc119a1, uqcc2, vtg2, wdr44, wnk3, wnk4a, wnt11f2, wwp2, yipf5, yjefn3, zdhhc8b, zgc:174310, zgc:63587
